# brsk2

Organism: Homo sapiens
Source: Harmonizome dataset GeneRIF Biological Term Annotations
Set type: biological term
Association: gene-biological term associations from literature-supported statements describing functions of genes
Measurement: association by literature curation

BR serine/threonine kinase 2.  (NCBI Entrez Gene Database, 9024)

Genes (8):
- BRSK1 (BR serine/threonine kinase 1)
- BRSK2 (BR serine/threonine kinase 2)
- CAB39 (calcium binding protein 39)
- CDK16 (cyclin dependent kinase 16)
- COPS5 (COP9 signalosome subunit 5)
- FZR1 (fizzy and cell division cycle 20 related 1)
- STK11 (serine/threonine kinase 11)
- STRADA (STE20 related adaptor alpha)
